negative regulation of vascular endothelial growth factor production
Rattus norvegicus, Gene Ontology annotations

Any process that stops, prevents or reduces the frequency, rate or extent of vascular endothelial growth factor production.

Identifier: GO:1904046
Synonyms: down regulation of vascular endothelial growth factor production; down regulation of VEGF production; down-regulation of vascular endothelial growth factor production; down-regulation of VEGF production; downregulation of vascular endothelial growth factor production; downregulation of VEGF production
Parent terms: is a negative regulation of cytokine production; is a regulation of vascular endothelial growth factor production
Regulates: negatively regulates vascular endothelial growth factor production
Aspect: biological process
Evidence codes: IDA direct assay; IMP mutant phenotype; ISO sequence orthology; ISS sequence or structural similarity

Genes annotated directly (5):
- Flt1 (Fms related receptor tyrosine kinase 1): involved in, IDA PMID:23804076
- Nutf2 (nuclear transport factor 2): involved in, IMP PMID:19404486
- Sars1 (seryl-tRNA synthetase 1): involved in, ISS; ISO
- Mir874 (microRNA 874): acts upstream of, ISO
- Mir199a2 (microRNA 199a-2): acts upstream of or within, ISO

Genes annotated directly: involved in, ISO (5):
Mir146a, Mir16-2, Mir195, Mir205, Mir93
